GO term: nuclear proteasome complex
Species: Macaca mulatta
Database: Gene Ontology annotations
Description: A proteasome found in the nucleus of a cell.
Identifier: GO:0031595
Parent terms: is a proteasome complex; is a nuclear protein-containing complex; part of nuclear lumen
Aspect: cellular component
Evidence codes: IEA electronic annotation

Genes annotated directly (1):
- UBQLN4 (ubiquilin 4): colocalizes with, IEA
